Organism: Homo sapiens
Source: Harmonizome dataset COSMIC Cell Line Gene Mutation Profiles
Set type: cell line
Association: gene-cell line associations by mutation of gene in cell line
Measurement: gene mutation by data aggregation

Genes (456):
ABCA13, ABCA9, ABCB5, ACOT11, ACSS3, ACVR1B, ADAM23, ADAMTS12, ADAMTS13, ADCY4, ADCY5, ADGRB3, ADIPOR2, ADRA1B, ADRA2C, AFF3, ALG10, ALKBH7, ANKHD1, ANKHD1-EIF4EBP3, ANKRD30A, ANKRD52, ANKS1B, AP1G2, ARAF,
ARHGAP17, ARHGAP32, ARHGEF11, ARHGEF40, ATG16L1, ATP1A2, ATXN2L, AXIN1, AXIN2, B3GNT2, B4GALNT1, BAZ2B, BBX, BCAT1, BOD1L1, BRD7, BTLA, C1QTNF3, CAD, CAMTA1, CAPN14, CASS4, CBR4, CC2D2A, CCDC39,
CCDC91, CCR5, CD14, CDC25A, CDCA8, CDH10, CDH18, CDK12, CEMIP2, CEP162, CETN1, CHD1, CHODL, CHPT1, CHRM3, CLCN5, CLDN9, CMYA5, CNTNAP5, COL12A1, COL14A1, COL17A1, COL18A1, COL22A1, COL5A1,
COL6A1, CPNE8, CROCC, CSAG4, CSMD1, CSTF1, CTNND1, CTNND2, CTU2, CUL5, CYFIP2, CYP27C1, CYP2A13, CYP2E1, CYP3A5, CYP4X1, CYTH2, DAPK1, DCAF11, DCAF8, DCC, DCDC1, DDX11, DEFB125, DGKB,
DGKI, DHX37, DHX9, DIO1, DLG4, DLL3, DMRT2, DNAAF11, DNAH10, DNAH11, DNAH6, DNAH7, DNAJC14, DOP1A, DPY19L3, DRC11, DRC2, E2F8, EHHADH, EIF3C, EMCN, EP300, EPHA8, EPHB6, EPRS1,
ESPL1, FAABTP, FAF1, FAM114A1, FAM184B, FAM78A, FAM90A20, FBN2, FBXL17, FBXO17, FCRL2, FDFT1, FEZF2, FGF12, FIG4, FIGN, FMN1, FOLH1B, FOLR3, FOXA1, FPR1, FRG2C, FRS3, FUT8, FZD5,
GABRA1, GABRA2, GCA, GCNT2P1, GDF10, GGTLC1, GIMAP8, GJB4, GJD4, GLTP, GPC2, GPHA2, GPR149, GPR3, GRK3, GRK5, GSTM2, GTF2I, GTF3C3, H1-2, HECTD1, HELZ2, HFM1, HHAT, HHLA2,
HTATSF1, HTR3B, HTT, HYCC1, IL6, IQGAP2, IQGAP3, IRF8, IRS1, ITK, ITPKC, ITPR2, KAT14, KCNJ2, KCNJ6, KCNQ3, KDM4B, KIAA0232, KIAA1217, KIAA1549, KIAA1671, KIDINS220, KIF1A, KIF21A, KIRREL3,
KLF3, KLHDC8B, KLHL21, KRT1, KRTAP5-2, KY, L3MBTL3, LAMA4, LAMB3, LNX2, LRP5, LRRK2, LTBP4, LTN1, LUM, MACF1, MAGEB3, MAMDC2, MAP3K19, MAST4, MBD3, MBIP, MCM2, MCM6, MCOLN2,
MDFIC, MDGA2, MDN1, MED12L, MED15, MMD, MMP19, MMP21, MOG, MPDZ, MPP2, MRI1, MRPS18B, MTMR7, MUC16, MUC4, MUC6, MUCL3, MYCBP2, MYH15, MYH2, MYH3, MYO7A, NACAD, NAMPTP1,
NAV1, NCAM2, NDST3, NECTIN1, NELFB, NGRN, NIBAN2, NKAPL, NOTCH2, NOTCH2NLA, NPDC1, NPHP1, NRG1, NRP2, NSD1, NUB1, NWD1, NXF3, OAZ3, OBSL1, OOEP, OR10G7, OR10R2, OR11H6, OR2AG1,
OR2T27, OR51B5, OR52A1, OR52N5, OR5A2, OR5L1, OR5M8, OSCP1, P4HA3, P4HTM, PACS1, PANX3, PAPPA, PAPPA2, PARP14, PBRM1, PCDH12, PCDHA3, PCDHB2, PCM1, PCOLCE, PCYT1B, PDCD2L, PDE1A, PDE8B,
PDIA5, PDYN, PEAR1, PFDN5, PHC1P1, PIGA, PIK3R5, PKDCC, PLCB4, PLCL1, PMS2, PNPLA7, PPARGC1A, PPP1R26, PPP2R5D, PRAMEF1, PRDM10, PRDM11, PRIM2, PROCA1, PRP4K, PRPH, PRUNE2, PTCH1, PTPRB,
PTPRO, PTPRT, PWP2, PYGB, RAD51AP2, RBM25, REG1A, REST, RFX8, RHBDD1, RNF213, RP1L1, RPF2, RPL30, RPRD2, RPTN, RSRC1, RUFY4, RYR1, SAXO6, SCFD1, SDK2, SEC22C, SEC23A, SEC24B,
SEC63, SELP, SERPIND1, SEZ6L, SF3B3, SH2D4B, SH3RF2, SHPRH, SI, SIGLEC1, SIGLEC11, SIGLEC5, SIPA1L3, SLC12A7, SLC22A13, SLC22A16, SLC22A23, SLC30A10, SLC38A6, SLC5A9, SLC6A17, SLC6A19, SLC6A2, SLC7A8, SLC9A2,
SMOC2, SMYD1, SNX16, SOHLH1, SPANXN2, SPANXN5, SPATA4, SPHKAP, SPTB, SPTY2D1, STING1, STK32B, STRA6, SUOX, SUPT20H, SYCP2L, SYNJ2, TACC1, TAGAP, TENM2, TEX11, TEX15, TFR2, TIE1, TLE3,
TMEM215, TMPRSS6, TNNI3K, TNR, TOGARAM1, TOPORS, TP53, TRIM16L, TRIM51, TRIM64B, TRMU, TRPV4, TSHZ1, TTN, TTYH1, TVP23B, TXLNGY, TXNDC15, TXNRD1, UBE3A, UBQLN3, UBR5, UGGT2, UROC1, USP28,
USP43, UTP20, VASP, VPS13C, VWA5B1, WDR59, WNT4, WWP1, WWTR1, XDH, XIRP2, XPO4, ZBTB10, ZBTB33, ZFAT, ZFHX4, ZFPM2, ZMIZ2, ZNF160, ZNF184, ZNF189, ZNF225, ZNF396, ZNF425, ZNF442,
ZNF462, ZNF493, ZNF608, ZNF682, ZNG1C, ZSWIM1

Gene list: NCI-H2196
disease: carcinoma; small cell lung cancer (lung primary) (Cell Line Ontology, CLO_0008063)
